Organism: Homo sapiens
Source: ChEA3 tissue library, endocrine glands
Content: genes co-expressed with the factor in samples of this tissue

Co-expressed genes (300):
ADH7, DMWD, MAGEA6, C19orf25, CRNKL1, PNO1, CHEK1, POLE, BGLAP, SFR1, RP11-613M10.9, WIZ, PHAF1, MYBBP1A, RBMXP2, RP11-87C12.2, RP11-58K22.2, C11orf24, HNRNPUP1, RPS11P1, OR1N2, RP11-428O23.1, CH17-8C20.4, SUMO2P3, RP11-718B12.1,
PITPNB, RP11-157L3.11, SPAG11B, GLYAT, BLM, RP11-104C4.6, LGALS9C, AC011530.4, AC011380.8, TIMD4, FPR2, ESS2, UBE2D2, FXR2, CHRDL2, FABP3, GGNBP2, TMEM256-PLSCR3, TRIM31, CDH17, PTPRK, BRMS1, TMEM35A, RP11-378G13.2, WDR81,
WDR76, RP11-216N14.7, AC092610.12, MANBAL, NPM1P27, UGT8, IFI27, CPLX4, GPX1P2, CSTL1, DHX8, MED15, RP11-669B18.1, PTPN5, NEK10, LACTB, CAPN15, LIMD2, PPP1R14B, SPATA2P1, SGO2, CDC42P6, GPR141, CGAS, RNF222,
RNFT1, CGA, GRWD1, NCOA5, CDNF, MOB3A, COX5A, FOXO6, RNF208, VHL, RND1, ATAD5, SREK1IP1, SETD1A, NDP, CCDC137, CCDC74BP1, FBXW9, ATP5F1AP2, CHCHD2P9, TAF10, CEP152, NGDN, RTL6, MCM10,
RP11-542C16.2, HEPHL1, IFI30, DTNBP1, RFLNB, LIN7C, NYAP2, AC009299.4, VDAC2, SLC25A13, CEP97, RPL15P2, GART, ILRUN, DHX30, CLEC3A, RPL37P2, CTD-2568A17.1, CTD-2331H12.8, SNRPB, TCAF2, UBAP1, BCL10, ZNF20, RABL6,
RP1-217P22.2, YBX1, TBCB, SNIP1, CSNK2A2, LGALS9, NAP1L6P, SLC35E4, POLK, CHIAP2, CTRL, CTD-2290C23.1, ZNF699, SIX4, MIER3, TCF21, SPRED3, PDHX, RP11-815N9.2, CTD-2206N4.4, AC141586.5, TTI2, COMMD1, COA6, KARS1,
USP29, LIPT1, RPL5P8, RAB2B, LGMNP1, NRDC, ACTR3B, DBR1, CTNS, DCDC1, AMER3, RP11-577H5.5, RP11-15J10.8, PLSCR1, PRF1, SNX6, DNAJC17, SEM1, TBX4, SLC7A13, KRABD5, FUT2, ZNF35, KDM4D, SNX3,
PTPN2, GP5, RP11-665C16.9, ASMT, TOX4, MATK, CCDC15, NLRP3, BMS1P17, GARRE1, WARS2, FKBP14, FUNDC2, CDKL4, PPIL4, MASP2, POLR2J3, C8orf82, PNLIPP1, HAUS2, ZNF367, CRABP2, CNOT11, RP4-775C13.1, GPX1P1,
MEAF6, SFXN3, PLAAT4, MELK, KIRREL2, NUP58, MTND2P31, BRDT, SERPINB13, UGT1A4, AC006499.6, OR4L1, MTCO1P11, SCML2, MRRF, PI4K2A, DOHH, KPNA4, PNPLA1, CRTAM, POLR3D, TMEM150B, ZBTB24, CSMD1, CCDC43,
TBP, NCDN, TUFM, TREX1, CYC1, CHLSN, PTPN6, PVR, KARS1P3, BRF2, RP5-1121H13.1, RAB21, NPDC1, RP11-452N17.1, CLCN2, NOS2, GLUD2, SGPP1, CYP4F30P, CACNG8, ZNF887P, TIPIN, CASK, SHOX2, PSMD9,
RPSAP36, ZSCAN2, EFNA1, SLC35E1, RP11-713H12.1, CCNE2, OLA1, ABRACL, RP5-1063M23.3, GPR3, SPAG16, TEDC1, MEX3B, MAP1S, PDCD6IPP2, GBP6, GNG12, XKR9, RXFP1, DOT1L, OSTM1, NAT16, RASGRP4, ATRIP, THEMIS,
G2E3, RPL29P12, TLCD3A, KBTBD2, LRRC36, NCR3LG1, MTND4P32, CEP44, ZNF93, ZNF331, NIM1K, EIF2S1, TRMT61A, RCOR1, SLC3A2, E2F1, STRN4, AMD1, ATAD2, MRPS35, ZNF878, RRP12, SCTR, DTL, SLC31A1

Transcription factor: ZNF574 (zinc finger protein 574)
